Gene set: hsa-miR-614
Species: Homo sapiens
Database: Harmonizome dataset TargetScan Predicted Nonconserved microRNA Targets
Description: microRNA 614. microRNAs (miRNAs) are short (20-24 nt) non-coding RNAs that are involved in post-transcriptional regulation of gene expression in multicellular organisms by affecting both the stability and translation of mRNAs. miRNAs are transcribed by RNA polymerase II as part of capped and polyadenylated primary transcripts (pri-miRNAs) that can be either protein-coding or non-coding. The primary transcript is cleaved by the Drosha ribonuclease III enzyme to produce an approximately 70-nt stem-loop precursor miRNA (pre-miRNA), which is further cleaved by the cytoplasmic Dicer ribonuclease to generate the mature miRNA and antisense miRNA star (miRNA*) products. The mature miRNA is incorporated into a RNA-induced silencing complex (RISC), which recognizes target mRNAs through imperfect base pairing with the miRNA and most commonly results in translational inhibition or destabilization of the target mRNA. The RefSeq represents the predicted microRNA stem-loop. [provided by RefSeq, Sep 2009] (NCBI Entrez Gene Database, 693199)
Link: http://www.targetscan.org/cgi-bin/targetscan/vert_70/targetscan.cgi?mirg=hsa-miR-614
Set type: microRNA
Association: target gene-microRNA associations predicted using nonconserved miRNA seed sequences
Measurement: association by computational motif search

Genes (51):
- GYPA (glycophorin A (MNS blood group))
- NLRP8 (NLR family pyrin domain containing 8)
- TEX101 (testis expressed 101)
- MUC15 (mucin 15, cell surface associated)
- EPG5 (ectopic P-granules 5 autophagy tethering factor)
- REXO4 (RNA exonuclease 4)
- XKR5 (XK related 5)
- RHOT1 (ras homolog family member T1)
- EPB41L5 (erythrocyte membrane protein band 4.1 like 5)
- SDR16C5 (short chain dehydrogenase/reductase family 16C member 5)
- GTPBP6 (GTP binding protein 6)
- CNRIP1 (cannabinoid receptor interacting protein 1)
- PLCB1 (phospholipase C beta 1)
- FOXD1 (forkhead box D1)
- RPP30 (ribonuclease P/MRP subunit p30)
- HOOK2 (hook microtubule tethering protein 2)
- TMPRSS13 (transmembrane serine protease 13)
- KIAA1586 (KIAA1586)
- TCEANC2 (transcription elongation factor A N-terminal and central domain containing 2)
- NRG2 (neuregulin 2)
- NOCT (nocturnin)
- NDUFC2 (NADH:ubiquinone oxidoreductase subunit C2)
- CEP164 (centrosomal protein 164)
- TMEM168 (transmembrane protein 168)
- MTMR10 (myotubularin related protein 10)
- KLF10 (KLF transcription factor 10)
- IPCEF1 (interaction protein for cytohesin exchange factors 1)
- NFATC4 (nuclear factor of activated T cells 4)
- GNPAT (glyceronephosphate O-acyltransferase)
- APH1B (aph-1B gamma-secretase subunit)
- SGTA (small glutamine rich tetratricopeptide repeat co-chaperone alpha)
- HOXA3 (homeobox A3)
- CCDC120 (coiled-coil domain containing 120)
- HCAR3 (hydroxycarboxylic acid receptor 3)
- DZIP1 (DAZ interacting zinc finger protein 1)
- DGLUCY (D-glutamate cyclase)
- ZKSCAN5 (zinc finger with KRAB and SCAN domains 5)
- MUC21 (mucin 21, cell surface associated)
- FBXO25 (F-box protein 25)
- TIFA (TRAF interacting protein with forkhead associated domain)
- DRAXIN (dorsal inhibitory axon guidance protein)
- ATPSCKMT (ATP synthase c subunit lysine N-methyltransferase)
- EVC (EvC ciliary complex subunit 1)
- UFSP2 (UFM1 specific peptidase 2)
- PBOV1 (prostate and breast cancer overexpressed 1)
- PPP1R1B (protein phosphatase 1 regulatory inhibitor subunit 1B)
- TASOR (transcription activation suppressor)
- TNIK (TRAF2 and NCK interacting kinase)
- GABRD (gamma-aminobutyric acid type A receptor subunit delta)
- DCAF4 (DDB1 and CUL4 associated factor 4)
- PCDH11X (protocadherin 11 X-linked)
